Organism: Mus musculus
Source: CellMarker 2.0
Tissue: Testis
Condition: normal

Marker genes (1):
- Kit (Kit proto-oncogene receptor tyrosine kinase): experiment (PMID 31729367)

Cell type: Differentiated spermatogonia, Testis
Papers: Sertoli cell-only phenotype and scRNA-seq define PRAMEF12 as a factor essential for spermatogenesis in mice. Nature communications 2019 (PMID 31729367)
